Organism: Caenorhabditis elegans
Source: WormEnrichr library Coexpression Predicted GO Biological Process 2018
Set type: genes predicted for the term from their co-expression with genes already linked to it

Genes (200):
aat-3, aat-5, abts-3, ace-2, adss-1, aex-3, alg-1, apa-2, atg-2, atgp-1, B0198.3, bug-1, C16A3.6, C18B12.4, C24A8.6, C38C3.4, camt-1, ccch-1, cebp-1, ceh-18, ceh-20, cex-2, cfi-1, cgt-1, ckr-2,
clp-4, cpna-5, cst-2, daf-19, daf-3, daf-5, daf-8, deb-1, dep-1, dgk-1, dlg-1, dlk-1, dop-5, dpy-23, dys-1, egl-10, egl-19, egl-30, egl-44, egl-8, exc-5, exc-7, F10E7.9, F21D12.3, F54D1.6,
fbxl-1, gap-1, gap-2, gbb-1, gcy-22, gid-2, gpa-3, gpa-7, gpb-1, gpcp-1, grk-2, hda-4, hif-1, hlb-1, hlh-11, hlh-30, hxk-3, ikb-1, ipla-2, ist-1, jac-1, jmjd-3.1, jnk-1, jph-1, jun-1,
K09E9.4, kcc-2, kin-36, klc-2, kpc-1, ldb-1, let-526, let-756, lin-14, lin-17, lin-2, lin-28, lin-59, lrch-1, lrp-2, M03C11.1, madd-2, magi-1, mak-2, marc-5, mdt-15, mef-2, mig-10, mlk-1, mml-1,
mnk-1, mrp-1, mrp-2, myrf-2, natc-2, nca-2, ncr-1, nhr-3, nhx-4, nipi-3, nkb-1, nlg-1, nlp-14, nog-1, nsy-1, oaz-1, odr-3, oga-1, ogt-1, olrn-1, pde-3, pde-4, pdfr-1, pha-4, pkn-1,
plc-1, plx-2, pmk-3, ppm-2, pry-1, ptl-1, ptp-3, pxl-1, qui-1, R11F4.1, rab-35, rbc-1, rei-2, rpm-1, scrm-1, sea-2, sem-4, shn-1, siah-1, slo-1, sma-9, sod-4, sod-5, spc-1, sqst-1,
sup-12, sup-37, syd-1, syg-1, syx-2, tag-243, tat-2, tax-6, tbc-14, ten-1, tli-1, tln-1, toca-1, tom-1, tpa-1, trk-1, ttx-1, tub-2, twk-7, ubc-1, ubc-8, unc-10, unc-103, unc-108, unc-13,
unc-14, unc-16, unc-2, unc-33, unc-36, unc-44, unc-5, unc-51, unc-53, unc-64, unc-70, unc-73, unc-79, unc-82, unc-83, unc-9, vhp-1, wdr-23, zag-1, ZC190.4, zfh-2, zfp-1, zip-2, zip-9, zoo-1

Gene set: negative regulation of neuron death (GO:1901215)
